Organism: Caenorhabditis elegans
Source: WormEnrichr library GO Biological Process AutoRIF Predicted zscore
Set type: genes predicted for the term from their co-expression with genes already linked to it

Genes (200):
C14B1.7, cdc-25.1, plk-2, Y43E12A.3, rga-3, puf-3, K12D12.5, wago-4, gld-4, puf-10, C16C8.12, zwl-1, B0432.8, orc-1, egg-6, uba-1, T01C3.3, dagl-2, ztf-20, gln-5, prg-1, hpo-40, glh-2, elli-1, puf-8,
F19B10.5, cyp-31A3, duo-1, R07B7.2, mex-1, W05F2.6, Y56A3A.16, hxk-1, snpc-1.2, F23D12.2, T11G6.5, cbd-1, ptc-1, C06A1.4, oma-2, C27D9.1, plk-3, chs-1, ent-5, puf-5, R119.1, ced-3, F54E12.2, memi-1, acly-2,
rad-54.L, nefr-1, klp-19, wee-1.3, maph-1.2, usp-4, egg-4, rcor-1, T19B4.5, gld-3, R06C7.2, cgh-1, oops-1, cdc-48.1, F26G1.1, gld-1, C27C12.3, F55A11.7, ints-2, spn-4, dgtr-1, Y41D4B.4, let-99, pold-1, inpp-4B,
H05L14.2, dna-2, sep-1, wdr-5.3, lotr-1, acs-13, F45F2.10, zyg-9, gfat-2, gyg-2, cpb-3, mex-5, cpg-1, F31F6.2, samp-1, mex-6, F31F6.1, memi-3, C01F1.6, C50E3.5, T24D1.3, nemp-1, ntl-2.2, M01F1.8, H04D03.2,
puf-6, inx-22, R04D3.3, tdc-1, ect-2, mip-2, ufd-3, rnp-8, cey-2, rmh-1, xpf-1, sqv-5, npp-14, K11H3.4, T13F2.6, wrn-1, rpn-1, sumv-1, ZK973.1, gla-3, glp-1, mre-11, F56C9.6, D1044.6, puf-7,
T22D1.5, mina-1, egg-2, Y59A8B.21, nos-1, zyg-11, Y57A10A.31, pid-5, perm-1, ifet-1, rev-3, klc-1, chin-1, mut-7, deps-1, Y65A5A.2, aka-1, T21B10.3, meg-1, msh-6, xnd-1, parp-1, puf-11, cey-3, kca-1,
hrde-1, K09E3.7, ptr-2, zim-3, clk-2, tbcd-1, daz-1, rskn-1, F31F6.3, marc-3, pgap-1, memi-2, daf-18, such-1, F33G12.3, nmy-2, npp-9, rtel-1, egg-3, ubxn-6, cpar-1, cec-10, sun-1, K11H3.8, gldi-5,
R10H10.7, syp-5, rme-2, ZK616.5, cye-1, pup-2, C50B6.3, W06B4.1, smc-6, T07C4.3, ima-1, ima-2, mrp-7, hop-1, mip-1, zipt-7.1, tbc-2, usip-1, cyp-31A2, chl-1, zif-1, abi-1, wago-1, egg-1, mrp-4

Set: oogenesis (GO:0048477)
